HMMR (Homo sapiens): relations recorded in curated interaction databases

HMMR interacts with ABCB1 (IntAct/BioGRID) [PMID 30021884]; ACE2 (BioGRID) [PMID 37499664]; ACTB (BioGRID) [PMID 10547355]; ATXN3 (IntAct) [PMID 32814053]; AURKA (IntAct/DIP/BioGRID) [PMID 22110403]; BACH1 (IntAct/BioGRID) [PMID 15809329, 19011633, 26496610, 28514442, 29459360, 33961781]; BARD1 (DIP) [PMID 22110403]; BRCA1 (IntAct/DIP/BioGRID) [PMID 22110403, 25184681, 26831064]; CALM1 (BioGRID/HPRD) [PMID 10547355]; CALM2 (BioGRID/HPRD) [PMID 10547355]; CALM3 (BioGRID/HPRD) [PMID 10547355]; CAMSAP2 (BioGRID) [PMID 34079125]; CCDC40 (IntAct/BioGRID) [PMID 28514442, 33961781]; CD44 (HPRD) [PMID 12939665]; CDH13 (IntAct/BioGRID) [PMID 25640309]; CEP170 (IntAct/BioGRID) [PMID 26638075]; CFTR (IntAct) [PMID 35156780, 36012204]; CGNL1 (IntAct/BioGRID) [PMID 28514442, 33961781]; CLIP1 (BioGRID) [PMID 34079125]; CSNK1A1 (IntAct/BioGRID) [PMID 23455922, 27684187, 28514442, 32707033, 33961781, 35271311 and 1 more]; CSNK1A1L (BioGRID) [PMID 33961781, 36736316]; CSNK1D (IntAct/BioGRID) [PMID 28514442, 33961781]; CSNK1E (IntAct/BioGRID) [PMID 23455922]; CSNK2A2 (BioGRID) [PMID 35271311]; CTDP1 (IntAct/BioGRID) [PMID 31240132].
HMMR interacts with CUL3 (BioGRID) [PMID 35563538]; DCTN1 (IntAct/BioGRID) [PMID 26638075, 34079125]; DYNLL1 (IntAct/BioGRID) [PMID 20360068, 26496610, 33961781, 35271311]; DYNLL2 (BioGRID) [PMID 33961781, 35271311]; EGLN3 (BioGRID) [PMID 26972000]; EIF5B (IntAct/BioGRID) [PMID 30021884]; EP300 (BioGRID) [PMID 33742100]; EPHB2 (BioGRID) [PMID 22610405]; ESR1 (IntAct/BioGRID) [PMID 31527615]; FAM83D (IntAct/BioGRID) [PMID 28514442, 29789297, 33961781]; GMNN (IntAct/BioGRID) [PMID 28514442, 33961781]; GNL2 (BioGRID) [PMID 33961781]; GREB1 (IntAct/BioGRID) [PMID 25640309]; H1-5 (IntAct/BioGRID) [PMID 30021884]; H2BC9 (IntAct/BioGRID) [PMID 30021884]; HDAC2 (BioGRID) [PMID 30737378]; HMG20A (IntAct/BioGRID) [PMID 28514442, 33961781]; HSPA8 (BioGRID) [PMID 32687490]; IL17RE (IntAct/BioGRID) [PMID 28514442]; IL24 (IntAct/BioGRID) [PMID 25640309]; INSYN1 (BioGRID) [PMID 33961781]; ITIH5 (IntAct/BioGRID) [PMID 25640309]; JAK2 (BioGRID) [PMID 33961781]; JUN (IntAct) [PMID 25609649]; KCMF1 (BioGRID) [PMID 29511261].
HMMR interacts with KHDRBS1 (IntAct/BioGRID) [PMID 30021884]; KIF23 (BioGRID) [PMID 31586073]; KIF2A (BioGRID) [PMID 34079125]; LRRK2 (BioGRID) [PMID 19826009]; MAP4K2 (BioGRID) [PMID 32640226]; MAPK1 (IntAct/BioGRID) [PMID 11403955, 31980649, 33961781, 35831314]; MAPK3 (IntAct/BioGRID/HPRD) [PMID 11403955, 32707033, 35831314]; MAPRE1 (BioGRID) [PMID 34079125]; MAPRE3 (BioGRID) [PMID 34079125]; MAX (BIND) [PMID 12808131]; MORN4 (IntAct/BioGRID) [PMID 25416956, 31515488, 32296183]; MYC (BIND) [PMID 12808131]; NAT2 (IntAct/BioGRID) [PMID 25640309]; NDC80 (BioGRID) [PMID 34079125]; NHLRC2 (BioGRID) [PMID 31594818]; NIN (IntAct/BioGRID) [PMID 26638075]; NMD3 (IntAct/BioGRID) [PMID 28514442, 33961781]; PCM1 (IntAct/BioGRID) [PMID 26638075, 34079125]; PML (BioGRID) [PMID 34795231]; POTEB3 (IntAct/BioGRID) [PMID 28514442]; POTEC (IntAct/BioGRID) [PMID 28514442, 33961781]; PRKACA (BioGRID) [PMID 33957083]; PRKD2 (BioGRID) [PMID 30652415]; PTBP3 (IntAct) [PMID 22575643]; RAB28 (IntAct/BioGRID) [PMID 27173435].
HMMR interacts with RAF1 (BioGRID) [PMID 36244648]; RET (BioGRID) [PMID 26638075, 34079125]; RNF181 (BioGRID) [PMID 33961781]; S100A2 (BioGRID) [PMID 33961781]; SARNP (IntAct/BioGRID) [PMID 30021884]; SLC39A7 (BioGRID) [PMID 33961781]; SLX1A (IntAct/BioGRID) [PMID 28514442, 33961781]; SLX1B (IntAct/BioGRID) [PMID 28514442, 33961781]; SPICE1 (IntAct/BioGRID) [PMID 26638075]; STAU1 (BioGRID) [PMID 36232890]; STX5 (IntAct/BioGRID) [PMID 26186194, 28514442]; SVIL (BioGRID) [PMID 20309963]; SYCE1 (BioGRID) [PMID 33961781]; TAF1 (BIND) [PMID 12808131]; TBC1D2 (BioGRID) [PMID 33961781]; TBK1 (IntAct/BioGRID) [PMID 21903422]; TCP10L3 (BioGRID) [PMID 33961781]; TGFBR1 (BioGRID) [PMID 22610405]; THRSP (IntAct/BioGRID) [PMID 25640309]; TIPARP (BioGRID) [PMID 35439318]; TMEM63B (IntAct/BioGRID) [PMID 26496610]; TPX2 (IntAct/DIP/BioGRID/HPRD) [PMID 15705883, 22110403]; TRIM36 (BioGRID) [PMID 34079125]; TRIM54 (IntAct/BioGRID) [PMID 31391242]; TRIM67 (BioGRID) [PMID 36215168].
HMMR interacts with TUBA1A (IntAct/BioGRID) [PMID 27291054, 34079125]; TUBA4A (BioGRID) [PMID 34079125]; TUBB2A (BioGRID) [PMID 10547355]; TUBB3 (IntAct) [PMID 27291054]; TUBB4B (BioGRID) [PMID 35271311]; VIRMA (BioGRID) [PMID 29507755]; VPS33A (BioGRID) [PMID 29778605]; WDFY1 (IntAct/BioGRID) [PMID 28514442, 33961781]; WDR36 (BioGRID) [PMID 33961781]; WFS1 (IntAct) [PMID 32814053].
HMMR is in a complex with CD44 (CORUM) [PMID 17392272]; CTNNB1 (CORUM) [PMID 26825774]; MAPK1 (CORUM) [PMID 17392272]; MAPK3 (CORUM) [PMID 17392272].